Organism: Homo sapiens
Source: Harmonizome dataset GO Biological Process Annotations 2023
Set type: biological process
Association: gene-biological process associations from curated gene annotations
Measurement: association by literature curation

Genes (12):
- CHMP2A (charged multivesicular body protein 2A)
- CHMP4A (charged multivesicular body protein 4A)
- CHMP7 (charged multivesicular body protein 7)
- CLASP1 (cytoplasmic linker associated protein 1)
- CLASP2 (cytoplasmic linker associated protein 2)
- CTDP1 (CTD phosphatase 1)
- EPS8 (EGFR pathway substrate 8, signaling adaptor)
- PPP2R2D (protein phosphatase 2 regulatory subunit Bdelta)
- SIRT7 (sirtuin 7)
- SPAST (spastin)
- UBE2C (ubiquitin conjugating enzyme E2 C)
- UBE2S (ubiquitin conjugating enzyme E2 S)

Set: exit from mitosis
The cell cycle process where a cell leaves M phase. M phase is the part of the mitotic cell cycle during which mitosis and cytokinesis take place. (Gene Ontology, GO_0010458)
Link: http://amigo.geneontology.org/amigo/term/GO_0010458
